Organism: Homo sapiens
Source: ChEA3 tissue library, adipose
Content: genes co-expressed with the factor in samples of this tissue

Co-expressed genes (300):
FBXO3, ENPP4, SETD3, CSDE1, CREBL2, ZNF25, RABL3, KAT2B, DDHD2, CD46, PLEKHF2, EIF4E3, RNF146, ZNF204P, CRBN, FAM107B, WBP4, CEBPG, ANAPC4, PCMTD2, PHF10, HBP1, ZDHHC17, NHLRC3, POLI,
ZMYND11, N4BP2L1, CAT, THAP12, SRSF11, ZRANB2, HNMT, TMEM50B, ZMAT1, CCDC82, HMGB1, PCMTD1, TIA1, GPR160, UBA2, STX7, ARGLU1, H2AZ2, SERINC1, TTC32, SLU7, ADGRL4, LMBRD1, AKAP7, CCDC191,
MFSD8, CEP57, VTI1B, FRA10AC1, USPL1, SELENOP, CMPK1, SACM1L, EFCAB14, VAMP4, RBM3, NEK3, BCAP29, RHOQ, SEC62, TMEM167B, SNX5, TSPAN12, CYYR1, GABPA, TBC1D15, ATG14, TENT2, ZNF182, ZNF700,
MYCT1, FBXL3, LRRCC1, CCDC121, NR1D2, UPF3B, IGIP, CHURC1, UGP2, LPAR6, ERCC5, MBD2, IKZF5, AC069282.6, RNF141, SKAP2, METTL14, PPP6C, SH3BGRL2, TRMT13, RCBTB2, ANKRD29, SEPSECS, SAP30L, EMC2,
CHMP3, RBM26, AP1S2, KLHDC1, LUC7L3, RMDN1, CRYGS, NR2C1, DYNC1LI2, CAV1, RBM17, ERMARD, GLOD4, GIMAP2, REEP5, NPY5R, SMARCE1, GIMAP7, AIDA, VPS29, MORF4L1, BNIP2, MSL3, VAMP3, PALMD,
CD164, PABIR2, CCDC50, CDV3, CLDND1, ANXA1, CEP120, ECM2, TMEM168, MT-ND1, NIPSNAP3B, LRRC70, THOC1, MYZAP, ZNF326, CALM1, ACBD5, TMEM150C, IMPG1, PCNP, C1orf115, FANCL, ARLN, ITM2A, CALCOCO2,
ADAM22, GOLGA8J, ARHGAP42, IFNGR1, ABCA11P, OPTN, TAF9B, CLIC2, SYPL1, FAM204A, TSN, SEPTIN2, GIMAP6, ITGB1BP1, OSGIN2, RIMKLB, MDFIC, ST13, SLC66A3, DDX42, PNISR, RP11-693N9.2, ZNF449, PCDHB4, CD36,
RWDD3, FMO4, TM4SF18, FYRD1, LUC7L2, OXR1, CNOT8, RPL22, HTATSF1, PJVK, GIMAP8, WWP1, ZNF224, DSG2, UBL3, LEPROT, PPWD1, ANKRD49, CERT1, EMCN, GPBP1, GMFG, PPM1A, RNF13, ASPH,
C11orf58, AIF1L, MTF2, RNPC3, ANAPC16, KRCC1, LRRC34, PPP3CB, MTURN, MEAF6, IQCB1, RP11-673C5.1, CASD1, PLPBP, GNAI1, ANKRD46, NDFIP1, HNRNPH3, ANKRD10, KLF11, GIMAP5, SF3B1, DSC2, MTUS1, CDRT4,
FEZ2, HHEX, SLC35A1, CGGBP1, KMT5B, IRAG2, SLC25A36, SRSF8, SRSF5, YTHDC1, CCNT2, ITM2B, HSD17B11, SH3GLB1, CRYZL1, FGL2, FBXL5, PLSCR4, NSMCE4A, CDC16, MBIP, ODR4, RFXAP, GOLGA6L5P, C6orf141,
UFL1, UBXN4, ARHGAP19, USP4, CCDC39, LDB2, RGS22, OARD1, XPA, EOGT, NEK7, LPGAT1, KLHL14, GIPC2, AP000445.1, UACA, TARBP1, GKAP1, FAM13C, BTC, ZMYM6, RP11-468E2.1, MT-CO1, ALDH2, LIMA1,
CREG1, PPP2R5C, RNFT1, ZNF33A, SLC25A27, ZDHHC6, MGST1, ELAPOR2, CTSO, FAR1, DDX1, SPARCL1, FCHO2, DORIP1, TTC14, TNFSF10, LRRC39, TAPT1, CIRSR, SGCB, GOLGA8N, ANXA7, GPC3, EBAG9, SBDS

Transcription factor: ZBTB14 (zinc finger and BTB domain containing 14)
